# Benign neoplasm of bone and articular cartilage

Organism: Homo sapiens
Source: Enrichr library PheWeb 2019
Set type: genes mapped to variants associated with a trait
Resource: http://pheweb.sph.umich.edu/

Genes (17):
- BLACE (B cell acute lymphoblastic leukemia expressed)
- TLE4 (TLE family member 4, transcriptional corepressor)
- AC004899.1
- ATG4C (autophagy related 4C cysteine peptidase)
- AMOT (angiomotin)
- RP11-94B19.4
- FOXD3 (forkhead box D3)
- ZCWPW2 (zinc finger CW-type and PWWP domain containing 2)
- KCNA4 (potassium voltage-gated channel subfamily A member 4)
- KCTD8 (potassium channel tetramerization domain containing 8)
- LINC02864 (long independently transcribed non-coding RNA 2864)
- REG3A (regenerating family member 3 alpha)
- MSX2 (msh homeobox 2)
- API5 (apoptosis inhibitor 5)
- AC021860.1
- ROBO1 (roundabout guidance receptor 1)
- CNTNAP5 (contactin associated protein family member 5)
